GO term: camera-type eye photoreceptor cell differentiation
Species: Bos taurus
Database: Gene Ontology annotations
Description: The process in which a relatively unspecialized cell acquires the specialized features of a photoreceptor cell in a camera-type eye.
Identifier: GO:0060219
Parent terms: is a eye photoreceptor cell differentiation; part of neural retina development; part of retina morphogenesis in camera-type eye
Child terms with annotated genes: retinal cone cell differentiation (4); retinal rod cell differentiation (4)
Aspect: biological process
Evidence codes: IBA biological aspect of ancestor; IEA electronic annotation

Genes annotated directly (2):
- PROM1 (prominin 1): involved in, IBA; IEA
- SDK2 (sidekick cell adhesion molecule 2): involved in, IEA

Further genes annotated to more specific terms (6):
- CRB2 (crumbs cell polarity complex component 2)
- NRL (neural retina leucine zipper)
- RORB (RAR related orphan receptor B)
- RP1 (RP1 axonemal microtubule associated)
- SAMD7 (sterile alpha motif domain containing 7)
- THY1 (Thy-1 cell surface antigen)
